Organism: Homo sapiens
Source: Harmonizome dataset HMDB Metabolites of Enzymes
Set type: metabolite
Association: protein-metabolite associations by manual literature curation
Measurement: association by literature curation

Genes (34):
P4HB, LIPA, PNPLA3, MOGAT3, LIPF, PNLIPRP1, APOA1, CD36, CPT1B, PLB1, PNPLA4, PNLIP, MGLL, APOC3, LIPE, CETP, LPL, APOA4, CEL, SLC27A1, CPT2, LIPG, MTTP, CES1, APOE,
PNLIPRP2, CPT1A, DGAT1, DGAT2, APOA5, APOB, LIPC, MOGAT1, MOGAT2

Set: TG(20:3n6/22:2(13Z,16Z)/22:5(4Z,7Z,10Z,13Z,16Z))
Link: http://www.hmdb.ca/metabolites/HMDB53897
